Organism: Mus musculus
Source: miEAA, miRPathDB GO Biological process mature

microRNAs (1):
mmu-miR-16-5p

microRNA set: cytoskeleton-dependent intracellular transport
